Organism: Homo sapiens
Source: ChEA3 tissue library, brain
Content: genes co-expressed with the factor in samples of this tissue

Co-expressed genes (300):
FXYD7, KHSRPP1, HSPB6, IFITM10, CAMK2N2, LTBP3, TNS1, LINGO4, NEFH, HSPB7, ZFYVE28, NCOR2, PLBD2, VWA5B2, CCDC92, ARHGDIA, PLD4, CEND1, ATP13A2, SUSD2, FBXO2, NFIC, CLEC2L, GAS6, CAPNS1,
PRKACA, CORO6, PNPLA6, SYT3, CPLX1, SEMA7A, CSDC2, SCN4B, CPNE9, CTSD, MAP7D2, ANKRD52, CPNE6, PIGZ, PLEC, MAPRE3, SCAF1, MBOAT7, MCAM, TMEM59L, EGFL7, CKMT1B, FLOT1, THY1, VAMP1,
SIN3B, BEGAIN, RSPO4, KLC1, GALNT9, SNCG, FURIN, EPDR1, MAP1LC3A, PIP5K1C, FBXO44, CMIP, FAM43B, ACADVL, SYNGR3, TMEM259, CARMIL2, CLTB, MICALL2, MICAL2, ACHE, GRINA, UCHL1, PITPNM2, HSPB1,
GOLGA7B, ABCA7, FSTL3, IDUA, PFKP, NHERF2, YPEL3, FNDC10, CPEB1, POSTN, MAN1B1, PKD1, MAPK8IP2, AHNAK2, MAP1LC3B, LPCAT4, MROH1, RAB11FIP5, ATP6V0E2, EHD3, ZYX, MAST1, TMEM179, MAPK8IP3, CD151,
SDR16C5, DPP7, SEZ6L2, CIC, ARHGDIG, SLC4A3, MTND4P12, NCOA7, TMEM233, PPM1J, ACAP3, SH3GLB2, MAP2K2, CPTP, GPC1, CACNA1A, MYH14, PDIA2, EVI5L, FGF3, RGS11, ARFGAP1, MAFK, KLC2, LMTK3,
CAPN1, IGFBP7, PPP1R12C, MMP14, LENG8, WBP2, KCNT1, PHOSPHO1, GAS2L1, SPEG, CALY, RPS6KA4, DYNC1I1, B4GALNT1, GNAO1, INTS1, TOM1L2, CDS1, MARCHF2, KNDC1, LOC440461, NOXA1, RNF208, CEP170B, RP11-589C21.1,
LTBR, AJM1, PLEKHG5, SCN1B, CTIF, SRRM3, NPIPA1, RELL2, SNRNP70, NUCB1, SPTBN4, DNAJB2, TLE5, CLIP3, AC009945.4, ARL8A, TNK2, REEP2, OR13C6P, SH3PXD2A, PDE4A, PYGB, TRIM3, RP11-5A19.5, DYSF,
PCSK1N, SPOCK2, SLC18A3, AP2A1, TESK1, MT-ND4L, ABHD12, RHBDL1, EFEMP2, KCNC3, STXBP1, OGDHL, NPLOC4, VSTM2B, HPCAL1, CREB3L3, FAM20C, EPB41L1, FASTK, IRF2BP1, ADGRL1, ARHGEF17, SLC9A5, LGALS1, BSG,
FLYWCH1, CLUH, NPDC1, SNX10, ABTB1, ADGRB1, ATP6V0C, CACNA1G, LTBP2, XXBAC-B33L19.10, LORICRIN, RP11-1212A22.1, ANAPC2, NDRG4, TSPAN9, GRK2, TTBK1, PACS1, RP11-958N24.1, FAM50A, RTL8C, OGFR, PPP6R1, NAPA, CAMK2B,
PKD1P1, KCNK9, BTBD2, SLC35D3, CDH22, PPP2R5B, PIANP, RP11-111G20.3, YJEFN3, JAG2, GRIN1, KIAA0930, CHPF, NOMO2, SLC45A1, SYCE1, RET, RP11-295K3.1, CAMK2G, CDIP1, ABLIM2, ZER1, MINK1, IMPDH1, HDAC10,
RUSC2, ACTN4, INHBA, GSK3A, CC2D1A, CIZ1, NBL1, ATN1, MCF2L, CLIP2, MICAL3, AC138969.4, CKMT1A, LGI3, NRXN2, MEIKIN, AGAP3, COL16A1, CDKN2B, CDK5R2, RAB3A, CRAT, HR, TMEM229B, ATP2B3,
KIFC2, PRSS3, MT-ND4, PRNP, MGRN1, MLF2, PNMA3, DPP6, GDI1, HSF4, BHLHE41, QSOX1, FKBP8, GIPC1, GPR162, PTPRN, AP2M1, PANX2, ABLIM3, MOB2, PTPRU, SLC22A17, PRKAR1B, SHISA8, ATP6V0A1

Transcription factor: SCX (scleraxis bHLH transcription factor)
